Relations of Homo sapiens PNRC2 in MSigDB transcription factor motif sets, through Pathway Commons

PNRC2 has its expression controlled by LEF1; MYB; NF1; PCBP1; YY1.